Tonsil-L2-PB
Homo sapiens, Enrichr library Azimuth 2023

Set type: marker genes of a cell type
Resource: https://azimuth.hubmapconsortium.org/

Genes (9):
CLSPN TENT5C STIL CDCA8 CDC20 KIF2C DEPDC1 KCNN3 CCDC163
